# monocyte differentiation

Organism: Xenopus tropicalis
Source: Gene Ontology annotations
Aspect: biological process
Evidence codes: IBA biological aspect of ancestor

The process in which a relatively unspecialized myeloid precursor cell acquires the specialized features of a monocyte.

Genes annotated directly (1):
- pir (pirin): involved in, IBA

Identifier: GO:0030224
Synonyms: monocyte cell differentiation
Parent terms: is a myeloid leukocyte differentiation; is a mononuclear cell differentiation
